Organism: Homo sapiens
Source: Enrichr library ARCHS4 Kinases Coexp
Set type: genes whose expression correlates most with the named gene across public RNA-seq samples
Resource: http://amp.pharm.mssm.edu/archs4

Genes (299):
LYRM4, FER1L5, FOXL2NB, ASB18, RP11-578F21.3, RAD52, ZNF793, IFT43, AP5S1, ZDHHC14, GET1, FAM153CP, TMEM192, NPFFR1, NDUFB5, METTL22, FBXO36, USE1, SPAG16, ABCA11P, PCDHB16, OPRM1, RP11-208P4.1, PIGP, MAGEB10,
PCSK2, RP11-59H7.1, RBBP4P3, GIPR, CFC1, RP5-1142J19.2, CTD-3193K9.1, SPC25, WDR54, CTC-454I21.3, RIC3, CSMD3, AKIP1, LYSET, LINGO2, C1orf167, GNL3LP1, SLC30A8, PCDHA4, TPTE2P2, RNF7, CYP17A1, RP11-568K15.1, TSLIG3C, DLEU1,
ESYT3, PSPN, SSTR2, ZNF625, ERCC4, RP11-680E19.1, USHBP1, ZNF396, KCNG4, IDH3A, SLC36A4, TMEM14C, CEP44, RP11-193H5.2, FAP, SCG5, MANSC1, AEBP2, FFAR1, PCDHB13, UCN3, LRRC49, TUBAP2, FXN, XKR9,
RP11-250H24.6, HERC2P8, AC011841.1, C12orf60, ENO4, CTD-2542C24.2, SLC9A4, LAMTOR2, KBTBD6, IDO2, SYNGR4, ASXL3, ATXN10, TM4SF4, KCNK3, FAM131C, ALG1L1P, SDHAF4, CHGB, HCAR1, ZNF268, PLAAT5, NPHP1, BBS4, TVP23C,
SLC30A2, PTGES3L, NDUFB5P1, ANKRD54, RP5-1000K24.2, RPH3AL, CFAP97D1, RP11-270M14.1, PRH1-PRR4, CLGN, BPIFA2, MPLKIP, SSR4, GNRHR2, AC111200.2, CPE, COPS4, MED18, TVP23B, VPS35L, AFG1L, SMIM1, LRRC37A7P, CTD-2521M24.4, ZNF540,
TRMT1L, KRT18P17, SMIM11B, KIF27, ZNF716, TMOD1, TRAPPC4, ENY2, HERC2P5, CHEK2, SLC50A1, MARS2, YWHAQP5, RFX6, MRPL48, ENPP2, RP11-339B9.1, NIM1K, IARS2P1, PCDHB18P, MIMS3P, CRYBB2P1, ACVR1C, TTR, CFAP263,
VWC2, SPATA46, FTCDNL1, CTD-2547L16.3, ZNF969P, ZNF610, MED11, POLHP1, MGAT4C, PNLIPP1, DYNC2LI1, C21orf58, XKR4, CH507-396I9.7, EIF1B, CACNB2, MRLN, TLCD2, CCT6A3P, MTND2P29, RP13-130D24.1, VENTXP4, ELP4, RAD51, DUSP19,
SAMD15, TPMT, UBE4A, RP11-33B1.1, MIA2, BMS1P12, SLX4IP, SPATA7, DMRT1, OTUD6A, ORC4, NDUFB4, FBXL20, QPCT, NELFA, TMEM41A, GEMIN6, NDUFB3, L3MBTL4, TSPYL1, PTP4A2P1, GYG2P1, LOXL4, NAA20, TPT1P1,
TCEANC, PNPT1, CTNNBL1, PRDX3, COMMD10, ACBD7, ORC6, CEP76, LYRM7, RAB33B, THADA, RIPPLY3, CYSTM1, ZNF570, RP11-570L14.1, CFC1B, RP11-423E7.1, NUGGC, KCTD18, RAB3D, ZNF850, REEP3, XXBAC-BCX105G6.12, GCG, AC156455.2,
APTX, PAX6, ERO1B, GATB, DEMA1, ETFRF1, VPS25, TMEM138, HEPACAM2, PLCE1, IFT20, NMNAT1, MTND4P26, RGPD5, PPT2, RP11-1365D11.1, RPL21P135, USP41P, RPL18P10, ISL1, OTOGL, PLEKHA1, PANO1, PLD6, MTND5P28,
KCNH6, CNPY2, ZNF292, AC110926.4, ZNF157, TECRP1, SPACA6, NEUROD1, KCNK16, ADAM5, KCTD21, C4orf36, PCDH17, TMEM208, FUT2, TXN2, BEX1, SCG2, CMB9-22P13.1, ZNF675, FAM76A, PACRGL, CXXC4, ZNF497, AC018638.1,
DMRTC1, CTD-2651B20.5, SVOP, RCOR3, SCGN, CTC-359D24.3, CH17-140K24.5, CHCHD5, WNT9B, GPAA1P2, OR7E7P, DCDC1, NWD2, RP11-1134I14.2, SEPTIN7P2, ELAPOR1, ACTR10, LUZP2, FBXO43, PRDX2, DMRTC1B, SPATA31A7, CYP4F62P, AC011043.2

Set: ADCK1 human kinase ARCHS4 coexpression
